CG10631 (uncharacterized protein)
Drosophila melanogaster, GTRD 18.06

Method: at least one ChIP-seq meta-cluster of the factor in the promoter, -1000 to +100 bp from the transcription start site

Bound genes (840):
140up, aay, Ac13E, Ac78C, Acbp1, Ada3, Agps, alc, alphaCOP, Ama, amon, AMPdeam, Amun, Ank2, anox, aos, AP-1sigma, Apoltp, app, armi, Art3, aru, ASPP, asRNA:CR42254, asRNA:CR43257,
asRNA:CR43933, asRNA:CR44031, asRNA:CR44169, asRNA:CR44429, asRNA:CR44512, asRNA:CR44866, asRNA:CR45682, asRNA:CR45928, asRNA:CR46264, Atet, Atg18a, ATP8A, B4, bbg, bbx, Bdp1, BEAF-32, ben, Best1, beta4GalNAcTB, betaggt-I, betaTub56D, Bhmt, bib, bic,
Bicra, bif, blw, bmm, bowl, Brf, Brms1, brwl, Btk, Bulli, bves, by, C1GalTA, C901, Ca-alpha1T, cag, CAH3, CanB, capu, CARPB, CBP, Cbs, Cdk12, Cen, CenG1A,
CG10147, CG10165, CG10237, CG10338, CG10365, CG10383, CG10413, CG10428, CG10467, CG10479, CG10527, CG10555, CG10602, CG10660, CG10747, CG10802, CG10804, CG10984, CG11151, CG11267, CG11309, CG11357, CG1142, CG11710, CG11857,
CG12075, CG1208, CG12099, CG12194, CG12206, CG12241, CG12268, CG1227, CG12316, CG12321, CG12643, CG12935, CG12942, CG13016, CG13018, CG13038, CG13053, CG13058, CG13101, CG13384, CG13390, CG13501, CG13631, CG13919, CG13921,
CG13931, CG13933, CG14100, CG14434, CG14762, CG14818, CG14968, CG15019, CG15027, CG15172, CG15211, CG15387, CG15390, CG15646, CG15717, CG15742, CG15784, CG15905, CG1602, CG1607, CG1632, CG1635, CG1640, CG1662, CG16721,
CG17075, CG17104, CG17260, CG17294, CG17544, CG17574, CG17726, CG17778, CG17834, CG1785, CG17896, CG1792, CG1812, CG18128, CG18428, CG18476, CG18549, CG18622, CG1888, CG1907, CG2004, CG2246, CG2258, CG2528, CG2608,
CG2617, CG2772, CG2816, CG2930, CG3009, CG30411, CG31174, CG31176, CG31431, CG31635, CG31650, CG31789, CG31807, CG31808, CG31871, CG31886, CG32022, CG32075, CG32100, CG32115, CG32176, CG32195, CG32196, CG32243, CG32512,
CG3253, CG32590, CG32687, CG32767, CG32816, CG3309, CG33229, CG33514, CG33792, CG33995, CG34038, CG34056, CG34221, CG34231, CG34289, CG34377, CG34398, CG34417, CG3609, CG3740, CG3777, CG3919, CG4049, CG4116, CG42240,
CG42260, CG42268, CG42306, CG42353, CG42394, CG42524, CG42542, CG42637, CG42694, CG42699, CG4297, CG4313, CG43345, CG43346, CG4338, CG43658, CG43736, CG43783, CG44000, CG44001, CG44286, CG44569, CG44838, CG4496, CG4497,
CG45064, CG45065, CG45089, CG45101, CG45544, CG4558, CG4572, CG4586, CG4645, CG4686, CG4766, CG4860, CG4914, CG5098, CG5254, CG5355, CG5541, CG5555, CG5611, CG5693, CG5757, CG5758, CG5888, CG5910, CG6178,
CG6204, CG6330, CG6511, CG6550, CG6565, CG6664, CG6770, CG6927, CG7029, CG7099, CG7183, CG7330, CG7379, CG7484, CG7536, CG7627, CG7632, CG7639, CG7668, CG7694, CG7728, CG7744, CG7943, CG7988, CG8034,
CG8079, CG8132, CG8142, CG8188, CG8306, CG8353, CG8360, CG8372, CG8420, CG8788, CG9004, CG9147, CG9399, CG9471, CG9522, CG9801, CG9815, CG9921, chas, chb, chif, CHMP2B, chn, Cht11, Cht7,
cic, cin, Cip4, CkIalpha, cm, Cnep1r2, cnn, Cnx99A, Coa8, comm2, comt, Coq3, Coq4, Coq7, coro, Corp, Cp190, Cpr62Ba, Cpr72Eb, Cpsf100, CR15345, CR42490, cry, cu, Cul5,
CycE, Cyp310a1, Cyp4d20, Cyt-b5, Dad1, Daxx, Dbct, DCP2, deltaCOP, Dg, DhpD, DIP1, DnaJ-H, DNaseII, dnc, Dph1, Dpit47, dpr14, dpr20, Drat, ds, Dsp1, dsx, Dtwd2, Duox,
Dus2, Dyro, dysf, E(spl)m2-BFM, E(spl)m7-HLH, E(spl)mdelta-HLH, E(z), E23, ed, eEF1alpha1, egl, eIF1, eIF2Bbeta, eIF4EHP, eIF5B, eIF6, elav, EndoGI, Ent2, ERp60, ERR, Exn, Fatp2, FBgn0003328, FBgn0019643,
FBgn0028336, FBgn0036999, FBgn0037010, FBgn0086031, FBgn0259700, FBgn0259704, FBgn0259705, FBgn0264816, Fbw5, Fbxl4, Fer1HCH, Fer2LCH, Fhos, Fkbp14, fliI, Flo2, fng, for, fray, frc, fru, fs(1)h, ft, FucTB, fw,
fws, gammaTub23C, Gapdh2, GCC185, gce, Gcn5, Gfat2, gfzf, Gint3, GluProRS, GNBP1, GNBP2, GNBP3, Golgin97, Gpat4, Gprk2, Gr32a, GrlHz, grp, GstE13, GstT4, gw, Gyc76C, H2.0, Hat1,
Helz, Herc4, Herp, Hex-A, Hexo2, hfw, His3.3B, Hmt4-20, HP6, Hpf1, Hr78, Hs2st, htk, Ice1, Icmt, idc, Idua, ImpE2, Ing5, IntS4, IntS6, Inx2, Ip6k, Irbp, ITP,
jar, jigr1, Kah, Kal1, Karl, Keap1, Klc, KLHL18, Klp31E, Kpc1, Krn, l(1)G0320, l(3)72Dn, Lamtor3, Lap1, Ldh, LeuRS-m, Lip4, Lmpt, lncRNA:CR31840, lncRNA:CR32636, lncRNA:CR32660, lncRNA:CR34335, lncRNA:CR42657, lncRNA:CR42794,
lncRNA:CR42862, lncRNA:CR43144, lncRNA:CR43234, lncRNA:CR43287, lncRNA:CR43434, lncRNA:CR43704, lncRNA:CR43716, lncRNA:CR43717, lncRNA:CR43721, lncRNA:CR43837, lncRNA:CR43883, lncRNA:CR43930, lncRNA:CR43963, lncRNA:CR44091, lncRNA:CR44096, lncRNA:CR44149, lncRNA:CR44366, lncRNA:CR44498, lncRNA:CR44503, lncRNA:CR44546, lncRNA:CR44547, lncRNA:CR44589, lncRNA:CR44605, lncRNA:CR44619, lncRNA:CR44620,
lncRNA:CR44651, lncRNA:CR44681, lncRNA:CR44699, lncRNA:CR44709, lncRNA:CR44712, lncRNA:CR44723, lncRNA:CR44810, lncRNA:CR44867, lncRNA:CR44895, lncRNA:CR44985, lncRNA:CR45036, lncRNA:CR45052, lncRNA:CR45054, lncRNA:CR45251, lncRNA:CR45306, lncRNA:CR45552, lncRNA:CR45593, lncRNA:CR45595, lncRNA:CR45650, lncRNA:CR45808, lncRNA:CR45984, lncRNA:Hsromega, loj, Lon, Lpin,
mAcon1, Mad, magu, mal, Mal-A5, MAPk-Ak2, Mcad, Mcm2, mdy, Mec2, MED15, MED17, melt, Men, mew, MFS10, mgl, mgr, Mgstl, MICAL-like, mir-2491, mir-4981, Mkk4, mlt, Mnat9,
Moca-cyp, Mon1, moody, mrj, mRpL20, mRpL23, mRpL24, mRpL34, mRpL41, mRpS10, mRpS2, mRpS23, mRpS6, mrt, msi, Msp300, MTA1-like, Mtap, mthl1, Mtl, mTor, Mur2B, Mur89F, muskelin, MYPT-75D,
Nadk1a, ND-75, ND-ASHI, ND-MNLL, ND-SGDH, Ndfip, nebu, nej, Nepl19, Nepl20, NHP2, ninaG, NK7.1, Nplp1, Nubp2, numb, Nup35, Oatp30B, Obp83g, orb2, org-1, Osi24, osp, OtopLa, out,
p115, p38a, P5CDh1, Pal1, PAN3, papi, par-6, Patsas, Pde6, pdgy, Pdp, Pdrg1, peng, Pex10, Pgant9, Pgm2a, ph-p, phr6-4, Phyhd1, Pi3K21B, pico, Piezo, PIG-F, PIG-G, PIG-Q,
pigs, pippin, Pld3, PlexA, PNPase, pod1, PolD2, Polr2B, Poxm, prage, pre-mod(mdg4)-AB, pre-mod(mdg4)-AD, pre-mod(mdg4)-AE, pre-mod(mdg4)-C, pre-mod(mdg4)-E, pre-mod(mdg4)-U, pre-mod(mdg4)-V, pre-mod(mdg4)-W, pre-mod(mdg4)-X, pre-mod(mdg4)-Y, PRL-1, prtp, Ptpmeg2, Pura, px,
Pyroxd1, pyx, qsm, qtc, r2d2, Rab39, Rab5, RanGAP, RapGAP1, RasGAP1, rdgB, rdgC, Rdh1, rdog, rdx, Reg-5, regucalcin, Reph, RhoGAP19D, RhoGAP68F, RluA-1, Rme-8, Rnp4F, RnrS, row,
RPA1, RpL17, RpL28, RpL32, RpL34b, Rpn11, Rpn5, RpS28b, Rrp1, Rsbp15, rt, Rtel1, Rtnl1, rumi, SAK, Sarm, Sas-4, sau, scaRNA:MeU5-C46, scat, scny, sdk, sds22, Sec23, Sec61alpha,
senju, SerRS, Sesn, Setd3, sff, sgg, shep, shop, sick, SIDL, Sirt1, Sk2, SkpA, sky, SLIRP1, SLIRP2, sloth1, sloth2, sls, slv, sm, SMC6, Smyd3, SNF4Agamma, snoRNA:Irbp-a,
snoRNA:Or-CD11a, snoRNA:Or-CD11b, snoRNA:Or-CD11c, snoRNA:Psi28S-1232, sNPF, SNRPG, snsl, so, sol, spidey, Spn100A, Spred, spri, Sptr, Sptz, Sqor, St2, stg, Stt3A, stumps, sturkopf, stwl, subdued, sut1, SuUR,
sw, swa, Syp, Syx4, Tak1, tamo, Tango2, tank, Tcs5, Tdrd3, tfc, ThrRS, Timp, tin, Tina-1, tmod, Tmx3, tnc, Tob, tou, TP53INP, TRAM, Treh, trem, trio,
Trmt6, tRNA:Gln-TTG-2-1, tRNA:Glu-CTC-3-1, tRNA:Leu-CAA-2-2, tRNA:Met-CAT-1-2, trol, Trp1, Tsp42El, Tsp5D, tst, tsu, tth, tty, tutl, twz, tyn, U2af50, Ucp4A, Ugalt, Unr, usp, Usp12-46, Usp30, ver, vers,
Vha100-2, Vha68-1, vir, Vlet, Wdr37, Xbp1, XRCC1, yin, yki, Ype, Zasp52, zf30C, Zfrp8, ZnT63C, ZnT86D
